Phenotype: abnormal dental epithelium morphology
Species: Mus musculus
Database: Mouse Genome Informatics, Mammalian Phenotype annotations of single-gene genotypes
Description: any structural anomaly of the epithelium that is part of a developing tooth or dental (enamel) organ
Identifier: MP:0030508
Synonyms: abnormal odontogenic epithelium morphology; abnormal tooth epithelium morphology
Parent terms: is a abnormal enamel organ morphology
Child terms with annotated genes: abnormal outer dental epithelium morphology (2); abnormal inner dental epithelium morphology (5); abnormal cervical loop morphology (3)

Genes whose perturbation gives this phenotype (2):
- Irx1 (Iroquois homeobox 1): Irx1<tm1(KOMP)Vlcg>/Irx1<tm1(KOMP)Vlcg> PMID:28746823
- Tnn (tenascin N): Tnn<tm1b(KOMP)Wtsi>/Tnn<tm1b(KOMP)Wtsi> PMID:33552067

Further genes annotated to more specific terms (6):
- Sostdc1 (sclerostin domain containing 1)
- Chuk (conserved helix-loop-helix ubiquitous kinase)
- Runx2 (runt related transcription factor 2)
- Msx2 (msh homeobox 2)
- Bcl11b (B cell leukemia/lymphoma 11B)
- Edar (ectodysplasin-A receptor)
